Organism: Homo sapiens
Source: ChEA3 tissue library, all tissues
Content: genes co-expressed with the factor in samples of this tissue

Co-expressed genes (300):
ZNF382, OLA1P3, ZNF793, ZBTB8B, RP11-307A17.2, CCDC122, HTN1, CA5A, FAM221A, PCDHA4, HELB, MCF2L2, AP4S1, GPALPP1, HCAR1, SPATA6L, SFXN2, RPS6KA5, ASPA, SLC35E3, ORC4, PPP5D1P, INO80C, TCF23, ZNF714,
CFAP69, P2RX5-TAX1BP3, MPV17L, ZBTB25, AC156455.2, ZNF713, WTIP, ASB3, ZNF445, C2orf81, ZNF431, ZNF891, ZNF85, CYB5R5, KCNV1, ZNF556, TRIM73, RP11-390M11.1, NPFFR1, TMEM212, TIGD1, USHBP1, TMEM213, TSLIG3C, INTU,
BNIP3P37, ZNF124, WDPCP, SAG, ZNF716, LHFPL5, FER1L5, RPAP2, ACBD7, SLC25A16, C2orf92, TOGARAM2, ZNF674, CRYBB2P1, PKD1L2, MPLKIP, ADGRD2, ACOT11, BCAS4, ARHGAP28, STRC, ZNF774, TMEM192, ZNF383, ZNF37BP,
F2RL3, FAM228B, ZNF791, ZNF8, XRCC2, ZBTB8A, AGO3, CDKL5, ZNF850, RP11-646I6.3, RP11-10O17.1, ARL17B, OPHN1, SHISA9, C4orf36, FAM241A, LRRC57, YWHAQP5, SPRYD4, ZNF814, ZNF506, TPH2, NMNAT1, TCTN1, GABPB2,
IZUMO2, RP5-1000K24.2, PDE6A, TMC2, CYSLTR1, RP11-586D19.1, CFAP97D1, C15orf40, AL023806.1, FRK, CTD-2521M24.4, OR7D2, DYNAP, HINFP, SLC9A4, AC016712.1, ZNF829, PSPN, ZNF26, ZNF70, RP11-74M13.4, RP11-286N22.8, TCEANC2, GLB1L3, CCDC150,
ZNF544, ADAMTSL3, CCDC169, CLN5, ZNF347, OPRD1, FAM227A, FERRY3, FOXL2NB, PCDHB1, CSPG4P12, ZNF665, RP11-44F14.1, C12orf60, ZNF667, COX18, PAAF1, SEC14L6, RP11-15G8.1, CATSPERB, RP11-153M7.3, FGF13, RP11-455G16.1, ATP1A4, GEMIN6,
ZNF154, ZNF273, ZNF670-ZNF695, CATSPERG, NANOG, RP11-111M22.2, NOPCHAP1, ODF2L, TRAPPC2, C5AR2, ZC3H11D, AC110926.4, RP11-2I17.1, CRX, AS3MT, AP002962.1, RNFT2, GTF2IP7, MIPOL1, SUZ12P1, ETNK1, CCDC90B, RAD51D, CNR2, LRRC74B,
CHST12, EFCAB12, LINC02898, CCDC125, L2HGDH, NUGGC, KIR3DX1, CFAP92, MMS22L, EFCAB3, HNRNPA1P54, POU5F2, C1orf167, MGAT4C, SLFN12L, ZNF773, PDCD6IPP2, LRIG2, ZNF99, GSTO2, C9orf85, EYS, HTN3, TTC7B, ZNF283,
ZNF587, FSIP2, FBXO48, CCDC30, CTC-281F24.3, GALR1, MAP3K15, ZNF721, HLA-L, ZKSCAN3, RP5-961K14.2, C17orf75, ZNF233, EFCAB11, CHST6, ZNF486, TMEM105, XKR9, ZNF519, ZNF726, ZNF471, IDO2, KIAA1328, C2CD3, KLHL33,
FOXN2, TMPRSS11BNL, PCDHA9, ERVW-1, RP11-226E21.4, IGFL4, FTO, ZNF554, DNA2, AP006285.1, AP006285.2, ZNF37A, DRC8, SLC27A5, ZNF527, AEBP2, CERS5, TLCD2, MRPL42, MDM4, ALG11, LDHAL6CP, TMEM182, KCNJ5, SLC19A4P,
RPP14, ATP6V0A2, GTF2IRD2, MYLK3, LINC02210, FAAP24, RGPD5, C12orf76, CRPPA, MBD5, ZDHHC15, ZNF785, CABP4, CCDC38, TMEM68, DISP2, MORN3, RASEF, PRDM5, XPNPEP3, ZFP14, SMAD2, TMEM45A, SPINK9, ZNHIT3,
EPPIN, AFG2A, PDZD7, SCAND2P, ZNF286A, ABCA9, SULT1B1, OPA3, TSPAN10, ATXN3, ZNF621, CYP27C1, GLIPR1L2, TMEM266, PEX26, RP11-169L17.3, AL645728.1, ZNF19, PACRGL, SH2D3A, CCNB3P1, PTGES3L, CATSPER2, CYP3A43, DMAC2L

Transcription factor: ZNF675 (zinc finger protein 675)
